s-transferase
Homo sapiens, Harmonizome dataset Phosphosite Textmining Biological Term Annotations

Set type: biological term
Association: protein-biological term associations by occurrence of biological term in abstracts of publications describing phosphosite on protein
Measurement: association by text-mining

Genes (98):
- AKT1 (AKT serine/threonine kinase 1)
- ARHGAP35 (Rho GTPase activating protein 35)
- ATM (ATM serine/threonine kinase)
- ATP1A1 (ATPase Na+/K+ transporting subunit alpha 1)
- BRCA1 (BRCA1 DNA repair associated)
- CACNA1C (calcium voltage-gated channel subunit alpha1 C)
- CBL (Cbl proto-oncogene)
- CDC7 (cell division cycle 7)
- CEACAM1 (CEA cell adhesion molecule 1)
- CEBPB (CCAAT enhancer binding protein beta)
- CLDN3 (claudin 3)
- CRK (CRK proto-oncogene, adaptor protein)
- CSF1R (colony stimulating factor 1 receptor)
- CSF2RB (colony stimulating factor 2 receptor subunit beta)
- CSNK2A1 (casein kinase 2 alpha 1)
- CSNK2B (casein kinase 2 beta)
- DOK2 (docking protein 2)
- DUSP6 (dual specificity phosphatase 6)
- EEF1D (eukaryotic translation elongation factor 1 delta)
- EEF2K (eukaryotic elongation factor 2 kinase)
- EGFR (epidermal growth factor receptor)
- EIF4EBP1 (eukaryotic translation initiation factor 4E binding protein 1)
- ESR1 (estrogen receptor 1)
- EZR (ezrin)
- FES (FES proto-oncogene, tyrosine kinase)
- FHOD1 (formin homology 2 domain containing 1)
- GAB1 (GRB2 associated binding protein 1)
- GFPT2 (glutamine--fructose-6-phosphate transaminase 2)
- GJA1 (gap junction protein alpha 1)
- GP1BA (glycoprotein Ib platelet subunit alpha)
- GRK5 (G protein-coupled receptor kinase 5)
- GSK3A (glycogen synthase kinase 3 alpha)
- GSK3B (glycogen synthase kinase 3 beta)
- GSTP1 (glutathione S-transferase pi 1)
- H3C1 (H3 clustered histone 1)
- HDAC4 (histone deacetylase 4)
- HNF1A (HNF1 homeobox A)
- HSPB1 (heat shock protein family B (small) member 1)
- IGF1R (insulin like growth factor 1 receptor)
- IL13RA1 (interleukin 13 receptor subunit alpha 1)
- IL2RB (interleukin 2 receptor subunit beta)
- ITPR1 (inositol 1,4,5-trisphosphate receptor type 1)
- KCND2 (potassium voltage-gated channel subfamily D member 2)
- KCNN2 (potassium calcium-activated channel subfamily N member 2)
- KDR (kinase insert domain receptor)
- KIT (KIT proto-oncogene, receptor tyrosine kinase)
- LCK (LCK proto-oncogene, Src family tyrosine kinase)
- LSP1 (lymphocyte specific protein 1)
- LY6G6F (lymphocyte antigen 6 family member G6F)
- MAPK1 (mitogen-activated protein kinase 1)
- MAPK3 (mitogen-activated protein kinase 3)
- MAPK7 (mitogen-activated protein kinase 7)
- MRE11 (MRE11 double strand break repair nuclease)
- MYBL2 (MYB proto-oncogene like 2)
- NBN (nibrin)
- NPM1 (nucleophosmin 1)
- PAK2 (p21 (RAC1) activated kinase 2)
- PDE3B (phosphodiesterase 3B)
- PDGFRB (platelet derived growth factor receptor beta)
- PIK3R1 (phosphoinositide-3-kinase regulatory subunit 1)
- PLCG1 (phospholipase C gamma 1)
- PPP1R12A (protein phosphatase 1 regulatory subunit 12A)
- PPP1R1A (protein phosphatase 1 regulatory inhibitor subunit 1A)
- PPP1R2 (protein phosphatase 1 regulatory inhibitor subunit 2)
- PPP1R3A (protein phosphatase 1 regulatory subunit 3A)
- PPP1R9A (protein phosphatase 1 regulatory subunit 9A)
- PRKCB (protein kinase C beta)
- PRLR (prolactin receptor)
- PTH1R (parathyroid hormone 1 receptor)
- PTK2 (protein tyrosine kinase 2)
- PTTG1IP (PTTG1 interacting protein)
- RAD17 (RAD17 checkpoint clamp loader component)
- RASSF1 (Ras association domain family member 1)
- RELA (RELA proto-oncogene, NF-kB subunit)
- RPS6 (ribosomal protein S6)
- RPS6KA1 (ribosomal protein S6 kinase A1)
- SH2B2 (SH2B adaptor protein 2)
- SHC3 (SHC adaptor protein 3)
- SIRPA (signal regulatory protein alpha)
- SLBP (stem-loop histone mRNA binding protein)
- SLC9A1 (solute carrier family 9 member A1)
- SLC9A3 (solute carrier family 9 member A3)
- SOCS3 (suppressor of cytokine signaling 3)
- SREBF1 (sterol regulatory element binding transcription factor 1)
- SREBF2 (sterol regulatory element binding transcription factor 2)
- STAT1 (signal transducer and activator of transcription 1)
- STAT3 (signal transducer and activator of transcription 3)
- SYK (spleen associated tyrosine kinase)
- TBXA2R (thromboxane A2 receptor)
- TEK (TEK receptor tyrosine kinase)
- TH (tyrosine hydroxylase)
- TIE1 (tyrosine kinase with immunoglobulin like and EGF like domains 1)
- TP53 (tumor protein p53)
- TPH1 (tryptophan hydroxylase 1)
- TRPV1 (transient receptor potential cation channel subfamily V member 1)
- TSC2 (TSC complex subunit 2)
- WRN (WRN RecQ like helicase)
- YWHAZ (tyrosine 3-monooxygenase/tryptophan 5-monooxygenase activation protein zeta)
